Organism: Homo sapiens
Source: BloodGen3 blood transcription modules
Method: co-expression across 16 blood transcriptome conditions

Genes (22):
ALDH16A1 CRTC2 RELL2 DEAF1 MORC2 AP2A2 HYOU1 MRPS2 USP21 TP53BP1 CLCN6 THOC6 HS.27048 HS.485155 RTL10 FBXL6 WDR5 RAI1 THOC3 FBRSL1 DXO GTF3C1

Module: M15.72
Module aggregate: A2
